PPP1R1C (Homo sapiens): relations recorded in curated interaction databases

PPP1R1C interacts with TNPO3 (IntAct/BioGRID) [PMID 32296183].